Monocyte, Lung, Lung Adenocarcinoma
Homo sapiens, CellMarker 2.0

Cell Ontology: CL:0000576
Papers: Tumor endothelial cell-derived cadherin-2 promotes angiogenesis and has prognostic significance for lung adenocarcinoma. Molecular cancer 2019 (PMID 30832661) | Single-cell RNA sequencing reveals heterogeneous tumor and immune cell populations in early-stage lung adenocarcinomas harboring EGFR mutations. Oncogene 2020 (PMID 33144684) | Circulating tumor cell characterization of lung cancer brain metastases in the cerebrospinal fluid through single-cell transcriptome analysis. Clinical and translational medicine 2020 (PMID 33377642) | Single-cell RNA sequencing reveals distinct tumor microenvironmental patterns in lung adenocarcinoma. Oncogene 2021 (PMID 34663877)
Tissue: Lung
Condition: Lung Adenocarcinoma

Marker genes (20):
- APOE (apolipoprotein E): experiment (PMID 33144684)
- CCR2 (C-C motif chemokine receptor 2): experiment (PMID 33144684)
- CD14 (CD14 molecule): experiment (PMID 33144684, 33377642, 34663877)
- CD163 (CD163 molecule): experiment (PMID 33144684, 33377642)
- CD45b: experiment (PMID 30832661)
- CD68 (CD68 molecule): experiment (PMID 33144684, 33377642)
- CSF1R (colony stimulating factor 1 receptor): experiment (PMID 33144684)
- CX3CR1 (C-X3-C motif chemokine receptor 1): experiment (PMID 33144684)
- FCGR1A (Fc gamma receptor Ia): experiment (PMID 33144684)
- FCGR3A (Fc gamma receptor IIIa): experiment (PMID 33144684)
- FCN1 (ficolin 1): experiment (PMID 34663877)
- ITGAM (integrin subunit alpha M): experiment (PMID 33144684)
- ITGAX (integrin subunit alpha X): experiment (PMID 33144684)
- LYZ (lysozyme): experiment (PMID 34663877)
- MARCO (macrophage receptor with collagenous structure): experiment (PMID 33144684)
- MCEMP1 (mast cell expressed membrane protein 1): experiment (PMID 33144684)
- MRC1 (mannose receptor C-type 1): experiment (PMID 33144684)
- MSR1 (macrophage scavenger receptor 1): experiment (PMID 33144684)
- S100A12 (S100 calcium binding protein A12): experiment (PMID 34663877)
- S100A9 (S100 calcium binding protein A9): experiment (PMID 34663877)
